# ifosfamide pharmacodynamics pathway

Organism: Homo sapiens
Source: Rat Genome Database Pathway Ontology annotations
Evidence codes: EXP inferred from experiment

The pathway of ifosfamide-target interaction and of the biochemical or physiological responses to drug. Ifosfamide is administered as a prodrug and is widely used as an alkylating agent for the treatment of certain cancers. Genetic variations can cause differences in the response of the organism to the drug.

Genes annotated directly: EXP from SMPDB (8):
CYP2B6 ALDH1A1 ALDH3A1 CYP3A4 CYP2A6 CYP2C9 CYP2C8 CYP3A5

Identifier: PW:0000766
Parent terms: is a ifosfamide drug pathway
